olfactory bulb interneuron development
Bos taurus, Gene Ontology annotations

The process whose specific outcome is the progression of an interneuron residing in the olfactory bulb, from its initial commitment, to the fully functional differentiated cell.

Identifier: GO:0021891
Parent terms: is a central nervous system neuron development; part of olfactory bulb interneuron differentiation
Aspect: biological process
Evidence codes: IEA electronic annotation; ISS sequence or structural similarity

Genes annotated directly (2):
- ROBO2 (roundabout guidance receptor 2): involved in, IEA
- WNT5A (Wnt family member 5A): involved in, ISS; IEA
